Organism: Homo sapiens
Source: Harmonizome dataset TargetScan Predicted Nonconserved microRNA Targets
Set type: microRNA
Association: target gene-microRNA associations predicted using nonconserved miRNA seed sequences
Measurement: association by computational motif search

Genes (313):
ETAA1, CCDC47, CTNNA1, S100B, PRAMEF1, CLEC14A, CDK15, AMZ2, MARCHF7, GFM2, IL20RA, HPRT1, LACTB2, TM2D3, MCCC2, MYO5C, SUDS3, AVPR1A, IBTK, GPR37, ZUP1, IL1A, VSX1, SOD2, SNX14,
MRPL13, KIAA2013, ADAMTSL1, CREBL2, KHSRP, CPNE3, CCT5, SZT2, TBXAS1, GAL3ST3, NABP1, ATP2C1, GPR12, NAP1L1, PRAMEF14, ZNF677, ZNF491, CHMP1B, VHLL, MGA, FAM151B, LOC400736, WRAP73, ZNF136, ADAT2,
EID2, SLC39A10, RNF138, EBAG9, HSF2BP, RPL31, SERPINA7, ARMCX3, MRFAP1L1, ERRFI1, CCNE2, TMEM68, NIT2, EGF, ATP13A3, ALKBH8, PAX3, FCGR2A, KAT14, PGAP1, ANKRD20A3P, PIWIL1, PXDN, ALKAL1, AWAT2,
COQ9, ZNF257, C4orf33, ZBTB6, USP22, NTS, ZNF280D, CCDC148, ZMYND8, PPM1A, PCDH11X, ZNF30, BRINP2, TRMT13, SMG1, PPIP5K1, MICU1, ZNF705A, ZNF705D, HSD17B12, FIBIN, USP6NL, PRPSAP2, STRIP1, PHC1,
TJP1, NIPA2, CHAF1B, ZNF616, WARS2, TMEM237, TRIQK, CTAGE6, PCNX1, ZNF654, ARFIP1, DCLRE1C, HERC1, PEX19, BDKRB2, PDLIM2, CCDC102B, C3orf52, NDUFA9, CTAGE4, CTAGE9, PF4V1, TBCA, PCLO, CPEB3,
DZIP1L, CYB5R4, PURG, BEND6, SLC5A1, PTPRR, ZNF285, ARHGAP42, USO1, CCDC190, MYSM1, ZNF786, FAM217A, FBLN7, BCAT1, RMP64, PCSK5, SLC12A1, RTN4IP1, HNRNPA1, ODF2L, EIF2B5, FADD, ZNF597, PHF14,
RPL28, SLC35E2A, TSPAN5, KBTBD13, EAF1, SNAPC1, HHAT, LOC728392, ADH1B, SH3TC2, SUPT4H1, CLSPN, CD160, PRR34, BTLA, CYP1B1, YWHAG, ZSCAN22, KLHL9, GALNT10, FDXACB1, MAP3K7, ZKSCAN3, ZNF223, PDK3,
DMRTB1, AP1AR, FCGR2B, CA5A, APBA2, TRMT5, POGLUT2, SOAT1, EPPIN, KLHL31, RIMKLA, RIOK2, TMTC3, TMPO, PEX5L, ZNF572, EI24, SGCZ, MIS18A, PARP12, MBNL1, PWWP2A, CDK2, HRH1, PPP1CB,
KCNJ11, HSDL1, LYNX1, CXCL12, PIGF, CRYL1, PDE4DIP, PELO, ZKSCAN4, RALGDS, CNGB3, SETBP1, COG3, TMEM64, ZNF792, NKIRAS1, RASL11A, ZYG11B, CLTA, CEPT1, SLC28A2, ZIC4, MBP, WDR4, PICALM,
ZFTA, CRLF1, ADGRV1, UBA6, BMPR1B, SLC25A12, DEPDC1, MGP, PTH2R, PALM2AKAP2, TMEM8B, CNTLN, ODAM, STARD13, EEA1, SRP68, LY75, CPD, SLC39A3, ANAPC13, ARHGEF28, CD2, TP53RK, FUT9, PPP4R4,
SLC52A3, DDX3Y, NDUFC1, WDHD1, RGS16, SH2D1A, FGF7, LARP1, UBE2D2, MAOA, DPP10, TMTC1, SYNPO2L, CUTC, JPH4, IPO9, CHSY1, SCN7A, CTXN3, ESM1, NAALAD2, RETREG1, NCK2, PRKCZ, GMNC,
BORCS7, OXTR, OGFOD1, CHCHD1, NFATC1, MED23, CR2, GHR, ZNF605, GLUL, PTGIS, FNIP2, NRG1, TRPM8, SEPHS1, TMX3, DMRTC1, FAM76A, TET1, CCDC85A, FHIP2B, AHCTF1, DMRTC1B, RAP2A, CD47,
KIF3A, SLC25A17, COA3, ANKRD34B, GRM8, SEL1L3, UBE3A, CASP2, NUDT15, MRS2, ZNF778, ZC3H12C, TRIM13

Gene list: hsa-miR-4705
Link: http://www.targetscan.org/cgi-bin/targetscan/vert_70/targetscan.cgi?mirg=hsa-miR-4705
